KBTBD11-OT1
Homo sapiens, Enrichr library lncHUB lncRNA Co-Expression

Set type: genes whose expression correlates most with the named gene across public RNA-seq samples
Resource: https://amp.pharm.mssm.edu/lnchub/

Genes (100):
TSC22D4 BAALC ADCY2 SRI RAB41 PCDHGA11 CERS1 TAFA5 ENHO RND2 CTNND2 PCDHGC4 CPE PCDHGB1 JAM2 VXN MAPK8IP1 ATP1A2 TTYH1 PCDHGA5 KCNJ10 RHBDL3 SLC25A18 NKAIN4 JAKMIP2
B3GAT1 PDZD4 AMER2 IL17D NIM1K DPYSL2 SCHIP1 PCDHGB3 PLEKHB1 CDH20 PCDHGA3 PCDHGA8 MAGED4 PAQR6 NDRG2 HAPLN2 PCDHGA2 PURG CCNI2 STMN4 MAGI2 KBTBD11 TMEM59L PCDHGA4 FAM181B
ATP1B2 FAM107A MAGED4B HEPN1 GDF1 RGMA PCDHGA12 SLC1A3 GABARAPL2 DPF3 REEP2 MLC1 MT3 PCDHGB7 GFAP GPR37L1 MAPK4 IQCK MRO PCDHGA9 DCLK2 PCDHGA10 ALDOC FMN2 PCDHGB6
TMPRSS5 DTNA BBS2 SMOX PCDHGA7 DNER NTSR2 PCDHGC5 THRA PCDHGB5 SERP2 PSD2 HEPACAM LIX1 MIR9-1HG PCDHGB4 PCDHGA6 APC2 FEZ1 CASTOR3P PCDHGB2 RFX4 PPP2R2B PCDHGA1 SFXN5
